# congenital myasthenic syndrome 2A

Organism: Xenopus tropicalis
Source: Alliance of Genome Resources disease annotations
Evidence codes: IEA electronic annotation

A congenital myasthenic syndrome characterized by autosomal dominant inheritance of postsynaptic neuromuscular junction defects, early-onset progressive muscle weakness, and prolonged opening and activity of the acetylcholine receptor channel that has material basis in heterozygous mutation in the CHRNB1 gene on chromosome 17p13.

Associated genes (1):
- chrnb1 (cholinergic receptor, nicotinic beta 1): implicated via orthology, IEA based on CHRNB1 (Hsa)

Identifier: DOID:0110681
Synonyms: CMS2A; CMS IIA; congenital myasthenic syndrome 2A slow-channel
Parent terms: is a autosomal dominant disease; is a congenital myasthenic syndrome
